# decreased size of the notochord

Organism: Xenopus laevis
Source: Xenbase phenotype annotations

An abnormal reduction in the size of the notochord.

Genes whose perturbation gives this phenotype (8):
- igf1.S (insulin like growth factor 1 S homeolog): mRNA injection PMID:16169711
- notch1.L (notch 1 receptor L homeolog): mRNA injection PMID:21276789
- dse.L (dermatan sulfate epimerase L homeolog): morpholino injection PMID:27101845
- notch1.S (notch 1 receptor S homeolog): mRNA injection PMID:21276789
- igf1.L (insulin like growth factor 1 L homeolog): mRNA injection PMID:16169711
- otx2.S (orthodenticle homeobox 2 S homeolog): mRNA injection PMID:16169711
- dse.S (dermatan sulfate epimerase S homeolog): morpholino injection PMID:27101845
- otx2.L (orthodenticle homeobox 2 L homeolog): mRNA injection PMID:16169711

Identifier: XPO:0103355
Synonyms: abnormally small notochord
